Toxoplasma gondii GT1: curated Gene Ontology annotations
Source: UniProt-GOA
Evidence codes: EXP inferred from experiment; IDA direct assay; IMP mutant phenotype; IPI physical interaction

peptide-O-fucosyltransferase activity (molecular function, GO:0046922)
- POFUT2 (GDP-fucose protein O-fucosyltransferase 2): enables, IMP PMID:30514763; enables, IMP PMID:30538131

phosphatidylserine decarboxylase activity (molecular function, GO:0004609)
- PSD1pv (Phosphatidylserine decarboxylase 2 proenzyme): enables, EXP PMID:22563079
- PSD1mt (Phosphatidylserine decarboxylase proenzyme 1, mitochondrial): enables, EXP PMID:24429285

protein binding (molecular function, GO:0005515)
- UGO (Unique GC organizer UGO): enables, IPI with UniProtKB:S7VVK4 PMID:30742070
- GC (Guanylate cyclase): enables, IPI with UniProtKB:S7UQV8, UniProtKB:S7WII9 PMID:30742070
- CDC50.1 (CDC50-related protein CDC50.1): enables, IPI with UniProtKB:S7VVK4 PMID:30742070

apical plasma membrane (cellular component, GO:0016324)
- UGO: located in, IDA PMID:30742070
- GC: located in, IDA PMID:30449726; located in, IDA PMID:30992368; located in, IDA PMID:31235476
- CDC50.1: located in, IDA PMID:30742070

endoplasmic reticulum (cellular component, GO:0005783)
- POFUT2: located in, IDA PMID:30538131

endoplasmic reticulum membrane (cellular component, GO:0005789)
- POFUT2: located in, EXP PMID:30538131

mitochondrion (cellular component, GO:0005739)
- PSD1mt: located in, EXP PMID:24429285

plasma membrane (cellular component, GO:0005886)
- GC: located in, EXP PMID:30742070; located in, EXP PMID:31235476; located in, EXP PMID:30992368

symbiont-containing vacuole (cellular component, GO:0020003)
- PSD1pv: located in, EXP PMID:24429285; located in, EXP PMID:22563079

cGMP biosynthetic process (biological process, GO:0006182)
- GC: involved in, IMP PMID:30449726; involved in, IMP PMID:30992368; involved in, IMP PMID:31235476

cellular response to potassium ion (biological process, GO:0035865)
- GC: involved in, IMP PMID:30992368

positive regulation of cell motility (biological process, GO:2000147)
- GC: involved in, IMP PMID:30992368; involved in, IMP PMID:31235476; involved in, IMP PMID:30449726

positive regulation of guanylate cyclase activity (biological process, GO:0031284)
- UGO: involved in, IMP PMID:30742070

positive regulation of regulated secretory pathway (biological process, GO:1903307)
- GC: involved in, IMP PMID:30449726; involved in, IMP PMID:30992368; involved in, IMP PMID:30742070

protein O-linked glycosylation via fucose (biological process, GO:0036066)
- POFUT2: involved in, IMP PMID:30514763; involved in, IMP PMID:30538131

protein localization to plasma membrane (biological process, GO:0072659)
- UGO: involved in, IMP PMID:30742070
- CDC50.1: involved in, IMP PMID:30742070

response to acidic pH (biological process, GO:0010447)
- GC: involved in, IMP PMID:30992368; involved in, IMP PMID:30742070

response to host pH environment (biological process, GO:0075293)
- GC: involved in, IMP PMID:30992368; involved in, IMP PMID:30742070

symbiont-mediated perturbation of host vesicle-mediated transport (biological process, GO:1990215)
- RASP2 (Rhoptry apical surface protein 2): involved in, EXP PMID:31492901
